microRNA set: NDUFS1
Species: Homo sapiens
Database: miEAA, miRTarBase mature

microRNAs (43):
- hsa-miR-5093
- hsa-miR-221-3p
- hsa-miR-6722-5p
- hsa-miR-493-5p
- hsa-miR-3915
- hsa-miR-6128
- hsa-miR-5580-3p
- hsa-miR-206
- hsa-miR-513c-3p
- hsa-miR-4428
- hsa-miR-4670-3p
- hsa-miR-603
- hsa-miR-5701
- hsa-miR-4279
- hsa-miR-613
- hsa-miR-3682-5p
- hsa-miR-5693
- hsa-miR-4789-5p
- hsa-let-7a-2-3p
- hsa-miR-548ax
- hsa-miR-4330
- hsa-miR-4430
- hsa-miR-3941
- hsa-miR-218-5p
- hsa-miR-7151-3p
- hsa-miR-3688-3p
- hsa-miR-1-3p
- hsa-let-7g-3p
- hsa-miR-513a-3p
- hsa-miR-552-5p
- hsa-miR-1976
- hsa-miR-615-3p
- hsa-miR-5011-5p
- hsa-miR-1252-3p
- hsa-let-7c-3p
- hsa-miR-8485
- hsa-miR-324-5p
- hsa-miR-548ao-5p
- hsa-miR-362-3p
- hsa-miR-329-3p
- hsa-miR-3928-3p
- hsa-miR-3652
- hsa-miR-3606-3p
